riboflavin transmembrane transporter activity
Candida albicans SC5314, Gene Ontology annotations

Enables the transfer of riboflavin from one side of a membrane to the other. Riboflavin (vitamin B2) is a water-soluble B-complex vitamin, converted in the cell to FMN and FAD, cofactors required for the function of flavoproteins.

Identifier: GO:0032217
Parent terms: is a vitamin transmembrane transporter activity
Aspect: molecular function
Evidence codes: IGI genetic interaction

Genes annotated directly (1):
- RUT1: enables, IGI PMID:39404356
